# polar microtubule

Organism: Candida albicans SC5314
Source: Gene Ontology annotations
Aspect: cellular component
Evidence codes: IEA electronic annotation

Any of the spindle microtubules that come from each pole and overlap at the spindle midzone. This interdigitating structure consisting of antiparallel microtubules is responsible for pushing the poles of the spindle apart.

Genes annotated directly (1):
- KAR3 (Kar3p): located in, IEA

Further genes annotated to more specific terms (1):
DAM1

Identifier: GO:0005827
Synonyms: pole-to-pole microtubule
Parent terms: is a spindle microtubule; part of spindle pole
Child terms with annotated genes: mitotic spindle polar microtubule (2)
